WP_CYTOKINE_CYTOKINE_RECEPTOR_INTERACTION
Homo sapiens, MSigDB 2026.2.Hs, WikiPathways

Cytokine cytokine receptor interaction

Exact source: WP5473

Members (257):
ACKR3, ACKR4, ACVR1, ACVR1B, ACVR1C, ACVR2A, ACVR2B, ACVRL1, AMH, AMHR2, ANP32B, BMP10, BMP15, BMP3, BMP4, BMP5, BMP6, BMP7, BMP8B, BMPR1A, BMPR1B, BMPR2, CCL1, CCL11, CCL13,
CCL14, CCL15, CCL18, CCL19, CCL2, CCL20, CCL21, CCL22, CCL23, CCL24, CCL25, CCL26, CCL27, CCL28, CCL3, CCL4, CCL4L2, CCL5, CCL7, CCL8, CCR1, CCR10, CCR2, CCR3, CCR4,
CCR5, CCR6, CCR7, CCR8, CCR9, CD27, CD40, CD40LG, CD70, CLCF1, CNTF, CNTFR, CSF1, CSF1R, CSF2, CSF2RA, CSF2RB, CSF3, CSF3R, CX3CL1, CX3CR1, CXCL1, CXCL10, CXCL11, CXCL12,
CXCL13, CXCL14, CXCL16, CXCL17, CXCL2, CXCL3, CXCL5, CXCL6, CXCL8, CXCL9, CXCR1, CXCR2, CXCR4, CXCR5, CXCR6, EDA, EDA2R, EDAR, EPO, EPOR, FAS, FASLG, GDF1, GDF10, GDF11,
GDF15, GDF2, GDF3, GDF5, GDF6, GDF7, GDF9, GH1, GH2, GHR, IFNA2, IFNAR1, IFNAR2, IFNB1, IFNG, IFNGR1, IFNGR2, IFNK, IFNL1, IFNL2, IFNL3, IFNLR1, IFNW1, IL10, IL10RA,
IL10RB, IL11, IL11RA, IL12RB1, IL12RB2, IL13, IL13RA1, IL13RA2, IL15, IL15RA, IL17A, IL17B, IL17C, IL17D, IL17F, IL17RA, IL17RB, IL17RC, IL18, IL18R1, IL18RAP, IL19, IL1A, IL1R1, IL1R2,
IL1RAP, IL1RN, IL2, IL20, IL20RA, IL20RB, IL21, IL21R, IL22, IL22RA1, IL23A, IL23R, IL24, IL25, IL26, IL27, IL27RA, IL2RA, IL2RB, IL2RG, IL3, IL31, IL31RA, IL33, IL33R,
IL34, IL36A, IL36B, IL36G, IL36R, IL36RN, IL37, IL38, IL3RA, IL4, IL4R, IL5, IL5RA, IL6, IL6R, IL6ST, IL7, IL7R, IL9, IL9R, INHA, INHBA, INHBB, INHBC, INHBE,
LEP, LEPR, LIF, LIFR, LTA, LTB, LTBR, MPL, MSTN, NFIC, NGF, NGFR, NODAL, PF4, PF4V1, PPBP, PRL, PRLR, RELT, TGFB1, TGFB2, TGFB3, TGFBR1, TGFBR2, TNF,
TNFRSF10A, TNFRSF10B, TNFRSF10C, TNFRSF11A, TNFRSF11B, TNFRSF12A, TNFRSF13B, TNFRSF13C, TNFRSF14, TNFRSF17, TNFRSF18, TNFRSF19, TNFRSF1A, TNFRSF1B, TNFRSF21, TNFRSF25, TNFRSF4, TNFRSF8, TNFRSF9, TNFSF10, TNFSF11, TNFSF12, TNFSF13B, TNFSF14, TNFSF15,
TNFSF4, TNFSF9, TPO, TSLP, XCL1, XCL2, XCR1
